Cytokines and Inflammatory Response (BioCarta)(Mus musculus)
Mus musculus (genes given as human orthologs), Harmonizome dataset WikiPathways Pathways

Link: http://www.wikipathways.org/instance/WP222_r70944
Set type: pathway

Genes (25):
CD4 CSF1 CSF2 CSF3 CXCL2 HLA-DRB5 IFNA4 IFNB1 IFNG IL10 IL11 IL12A IL12B IL13 IL15 IL1A IL1B IL2 IL4 IL5 IL6 IL7 PDGFA TGFB1 TNF
